# ceramide 1-phosphate transport

Organism: Mus musculus
Source: Gene Ontology annotations
Aspect: biological process
Evidence codes: IEA electronic annotation; ISO sequence orthology; ISS sequence or structural similarity

The directed movement of a ceramide 1-phosphate into, out of or within a cell, or between cells, by means of some agent such as a transporter or pore.

Genes annotated directly (1):
- Cptp (ceramide-1-phosphate transfer protein): involved in, ISS; IEA; ISO

Genes annotated directly: involved in, IEA (4):
- Gltp (glycolipid transfer protein)
- Gltpd2 (glycolipid transfer protein domain containing 2)
- Mttp (microsomal triglyceride transfer protein)
- Plekha8 (pleckstrin homology domain containing A8)

Identifier: GO:1902389
Parent terms: is a phospholipid transport; is a ceramide transport
